# ESR2 (estrogen receptor 2)

Organism: Homo sapiens
Source: ChEA3 tissue library, lymphatic
Content: genes co-expressed with the factor in samples of this tissue

Co-expressed genes (300):
ZNF107, RP11-10O17.1, AKAP13, SHISAL2A, ZNF141, ZNF737, CDK12, COL19A1, SLC9A7, RESF1, LRCH3, SMG1, ZNF493, IKZF3, ZNF780B, PPM1K, PARP15, ZNF506, RBM12B, ZNF585A, UGT8, BTBD6P1, ZNF519, ZNF721, CTC-281F24.3,
SPDYE3, RP11-460N11.2, SCAND2P, CNTRL, USP6NL, ST6GAL1, BCL2, ZNF814, MED28, DLEU1, BNIP3P11, DEPDC5, TMEM182, ZNF439, TUT4, EDRF1, ZNF594, ICOSLG, GRK3, ACSF3, PDE7A, HNRNPA1P49, BTLA, LIMD1, YES1P1,
ZNF708, STIM2, HLA-DQA1, ARID1B, ZNF318, TTC21A, RP11-564A8.8, SPDYE10, APOBEC3F, DPY19L2P2, RIC1, TTN, ZSCAN30, TAC4, BICD1, AC016991.1, EIF4EP1, MYCBP2, HLA-DPB2, MYLK3, PIGL, STX7, RPAIN, MPV17L, ZNF701,
RP11-386I23.1, KRR1P1, SP100, XKR9, FCRL5, IGHGP, ASB14, ZFAT, DMAC2L, SNX29, LRRC37A, GANC, LRRC37A4P, PRKCE, LRIG2, ATF7IP, LRRC37A2, RP11-564A8.4, ZNF546, USF3, SETX, MAPKAPK5, IFNLR1, YLPM1, L3MBTL1,
STK4, ERV3-1, NPIPB4, ZNF626, ZNF765, MARCHF1, GS1-124K5.2, IGKV1D-33, CYB5R5, IGKV3D-11, ORAI2, AP000769.1, GGA2, HTN3, SLC13A4, EPC1, HLA-DOA, ZNF793, TLR7, TRIM38, ZNF417, BTN2A2, ATP9B, DNASE1, AP000347.2,
TMEM131L, LRRC18, ZNF525, BPTF, MAP3K1, CSPG4P12, ZNF490, KIAA2012, MDM4, AFF3, EP300, PFN1P2, ZNF891, PTPN2P1, PGAM1P7, STRBP, TRANK1, OTULIN, BLOC1S6, RPL32P3, ADCY10P1, C12orf42, SP140, MS4A1, CLCN6,
COA1, CTB-133G6.1, ARL10, IL9RP3, RP11-274B21.1, OGA, SIDT1, CLEC2D, ZFC3H1, ZNF418, NCKAP1L, ZNF549, LINC01347, CTD-2245F17.3, GTF2IP7, AC002400.1, NBPF9, TNFRSF13C, RP11-507M3.1, LPAR5, FCRL1, ZNF430, RP11-124L9.2, HINFP, HLA-L,
TMEM161B, HLA-DQB1, NCBP3, NSD3, CFLAR, ZNF860, RP11-307A17.2, TET3, AC011816.1, CCDC18, SLX4, RP11-345P4.6, BCL2L11, ZNF606, ZNF37BP, ZNF827, IGLL5, CECR7, ATP6V0A2, RSKR, RCSD1, ZNF529, ZNF551, ZNF66, ZNF714,
AC010086.1, PLEKHA2, LAPTM5, MTERF1, FCHSD2, POU5F2, TBCK, ZNF808, ZNF789, ITSN2, BOD1L1, IGHG1, ZNF875, CLUHP3, ZNF445, ANKRD44, ZNF674, ZNF383, SMAD2, SEL1L3, RP11-849H4.2, NDUFB4P6, INO80D, TAB3, CLEC17A,
ACOT11, CRTC3, CHD2, CCSER1, AP1S3, SPDYE5, CYSLTR1, DDX6, RPL41P2, ZNF773, GPATCH2L, ZNF43, ARRDC5, NCOA3, IGHG3, RBM5, ZNF608, RGS17P1, OLA1P3, CEP135, ZNF586, TMEM131, ZNF543, RPAP2, RP11-33O4.2,
GVINP1, BCAS4, RP3-449O17.1, SMG1P1, TNRC6B, SMIM31, RAB30, DET1, ZNF785, CARINH, ZNF559-ZNF177, GOLGA2P5, VPS13B, PHC3, TRIM72, ATOSA, XRCC2, SIAH1, WASH5P, C4orf36, LRRC37A17P, IGLV2-23, NIN, RRN3P3, PCF11,
ZNF681, SIMC1, ZNF160, OR2T11, SAMD9L, PARP14, SCLY, WDPCP, RBM33, DMTF1, LINGO3, KDM2B, SYNRG, ZFP3, AKR1B15, GRAPL, ZNF675, HLA-DMB, RHD, FBXW7, SNX29P1, SLC38A1, ZNF253, MIPOL1, SLC15A4
